cholate 7-alpha-dehydrogenase (NAD+) activity
Rattus norvegicus, Gene Ontology annotations

Catalysis of the reaction: cholate + NAD+ = -3alpha,12-alpha-dihydroxy-7-oxo--5beta-cholanate + H+ + NADH.

Identifier: GO:0008709
Parent terms: is a steroid dehydrogenase activity, acting on the CH-OH group of donors, NAD or NADP as acceptor
Aspect: molecular function
Evidence codes: IEA electronic annotation; ISO sequence orthology; ISS sequence or structural similarity

Genes annotated directly (1):
- Hsd17b10 (hydroxysteroid (17-beta) dehydrogenase 10): enables, IEA; ISS; ISO
